# mmu-miR-1

Organism: Mus musculus
Source: miRecords validated targets

Validated targets (10):
- Calm1 (calmodulin 1): PMID 19188439
- Calm2 (calmodulin 2): PMID 19188439
- Cdc42 (cell division cycle 42): PMID 21690310
- Cdk9 (cyclin dependent kinase 9): PMID 19521018
- Gja1 (gap junction protein, alpha 1): PMID 17062625
- Hand2 (heart and neural crest derivatives expressed 2): PMID 15951802, 17397913
- Hdac4 (histone deacetylase 4): PMID 16380711
- Irx5 (Iroquois homeobox 5): PMID 17397913
- Mef2a (myocyte enhancer factor 2A): PMID 19188439
- Tmsb4x (thymosin, beta 4, X chromosome): PMID 15951802
